GO term: positive regulation of protein polymerization
Species: Caenorhabditis elegans
Database: Gene Ontology annotations
Description: Any process that activates or increases the frequency, rate or extent of the process of creating protein polymers.
Identifier: GO:0032273
Synonyms: up regulation of protein polymerization; up-regulation of protein polymerization; upregulation of protein polymerization
Parent terms: is a positive regulation of protein-containing complex assembly; is a regulation of protein polymerization
Regulates: positively regulates protein polymerization
Child terms with annotated genes: positive regulation of actin filament polymerization (3)
Aspect: biological process
Evidence codes: IBA biological aspect of ancestor

Genes annotated directly (1):
- tppp-1 (Tubulin polymerization-promoting protein homolog): involved in, IBA

Further genes annotated to more specific terms (3):
cas-2, daam-1, F53E2.2
